Organism: Mus musculus
Source: miEAA, miRTarBase mature

microRNAs (1):
mmu-miR-181a-5p

microRNA set: Akap17b
